NAD-dependent protein lysine deacetylase activity
Gallus gallus, Gene Ontology annotations

Catalysis of the reaction: N(6)-acetyl-L-lysyl-[protein] + NAD+ + H2O = L-lysyl-[protein] + 2''-O-acetyl-ADP-D-ribose + nicotinamide. This reaction transfers an acetyl group from a protein to NAD, producing nicotinamide.

Identifier: GO:0034979
Synonyms: NAD(+)-dependent protein deacetylase
Parent terms: is a NAD-dependent protein lysine deacylase activity
Child terms with annotated genes: histone deacetylase activity, NAD-dependent (6); NAD-dependent protein lysine delactylase activity (2)
Aspect: molecular function
Evidence codes: IEA electronic annotation

Genes annotated directly: enables, IEA (7):
- SIRT5 (sirtuin 5)
- SIRT2 (sirtuin 2)
- SIRT4 (sirtuin 4)
- SIRT1 (sirtuin 1)
- SIRT3 (sirtuin 3)
- SIRT6 (sirtuin 6)
- PCYT2 (phosphate cytidylyltransferase 2, ethanolamine)
